Organism: Homo sapiens
Source: Gene Ontology annotations
Aspect: molecular function
Evidence codes: IDA direct assay; IEA electronic annotation

Genes annotated directly (1):
- CRPPA (CDP-L-ribitol pyrophosphorylase A): enables, IDA PMID:26687144; IEA

Further genes annotated to more specific terms (8):
- TRNT1 (tRNA nucleotidyl transferase 1)
- CMAS (cytidine monophosphate N-acetylneuraminic acid synthetase)
- TAMM41 (TAM41 mitochondrial translocator assembly and maintenance homolog)
- PCYT2
- CDS1 (CDP-diacylglycerol synthase 1)
- PCYT1A
- PCYT1B
- CDS2 (CDP-diacylglycerol synthase 2)

GO term: cytidylyltransferase activity
Catalysis of the transfer of a cytidylyl group to an acceptor.
Identifier: GO:0070567
Parent terms: is a nucleotidyltransferase activity
Child terms with annotated genes: choline-phosphate cytidylyltransferase activity (2); ethanolamine-phosphate cytidylyltransferase activity (1); phosphatidate cytidylyltransferase activity (3); CCA tRNA nucleotidyltransferase activity (1); N-acylneuraminate cytidylyltransferase activity (1); D-ribitol-5-phosphate cytidylyltransferase activity (1); keto-deoxynonulosonic acid (KDN) cytidylyltransferase activity (1); CCACCA tRNA nucleotidyltransferase activity (1)
